Organism: Macaca mulatta
Source: Gene Ontology annotations
Aspect: biological process
Evidence codes: IEA electronic annotation

Genes annotated directly (1):
- ALDH1A1 (aldehyde dehydrogenase 1 family member A1): involved in, IEA

GO term: fructosamine catabolic process
The chemical reactions and pathways resulting in the breakdown of fructosamine, a fructose molecule containing an amino group in place of a hydroxyl group.
Identifier: GO:0030392
Synonyms: fructosamine breakdown; fructosamine catabolism; fructosamine degradation
Parent terms: is a fructosamine metabolic process; is a amino sugar catabolic process
